MCM3AP-AS1
Homo sapiens, Enrichr library lncHUB lncRNA Co-Expression

Set type: genes whose expression correlates most with the named gene across public RNA-seq samples
Resource: https://amp.pharm.mssm.edu/lnchub/

Genes (100):
U2AF1, NPIPA7, P2RY11, C2orf92, PRKRIP1, ZNF276, PRR22, MSTO1, QTGAL, LUC7L, TRMU, ILKAP, DMAP1, EME2, HMGN1, PMFBP1, CLASRP, SRRT, RBM5, THOC1, AGAP6, MBD3, SETD4, LY6G5B, NPIPA5,
MTG1, UBE2G2, PPCDC, RBM6, CDK5RAP3, WASHC1, NPIPB3, AKAP8L, ZNF783, SUGP1, HEXD, PRMT7, INTS11, EIF2B4, ING5, YPEL1, PRPF39, BRICD5, SNRNP35, SFSWAP, LOC102724594, ERMARD, NPIPA2, NAT9, ATRIP,
SAFB, NPIPA3, FAM193B, HEMK1, AARSD1, CEP131, POFUT2, PAXBP1, CFAP298, CENATAC, ATG4B, NPIPB12, RRP1, PTGES3L-AARSD1, DPH7, PWP2, DIP2A, NPIPA8, YBEY, ANKS3, ZNF446, NPIPB11, FUS, ARFGAP1, NPIPB7,
NPIPA9, METTL3, PHKG2, ZNF839, NRF1, MCM3AP, NDUFV3, KLHDC4, AGAP4, SNRNP70, C21orf58, KAT2A, C3orf62, DDX51, TELO2, CFAP410, CDK3, E4F1, NEIL1, ZBTB48, ZNF692, ZNF497, TRMT2A, PIDD1, HDGFL2
